aminobutyraldehyde dehydrogenase (NAD+) activity
Macaca mulatta, Gene Ontology annotations

Catalysis of the reaction: 4-aminobutanal + NAD+ + H2O = 4-aminobutanoate + NADH + 2 H+.

Identifier: GO:0019145
Parent terms: is a aldehyde dehydrogenase (NAD+) activity
Aspect: molecular function
Evidence codes: IBA biological aspect of ancestor; IEA electronic annotation

Genes annotated directly (1):
- ALDH9A1 (aldehyde dehydrogenase 9 family member A1): enables, IEA; IBA
